# StemCell_Nuytten08_44genes

Organism: Homo sapiens
Source: GeneSigDB
Tissue: Stem Cell
Study organism: Human
Platform: Agilent_HumanGenome
Source paper: PMID 17724462, Table11

Table 1. Mapping of NIPP1 target regions by a ChIP on chip  using CGH-1Mb-3K-2 arrays

Genes (39):
GRIA2, USP46, LETM1, LHFPL1, RAD51C, IL23R, SENP3, NME4, COMMD5, GRM8, CADPS2, RSPO2, TRPV1, CDH13, EPN2, OR13H1, NANOS3, ESR1, DDIT4L, AGPAT4, TSPAN9, UNC45A, GPAM, MAPK7, NMBR,
CYP2A6, YAF2, APOC4, UHRF1, KY, MYH16, RPS6KC1, DIP2A, SLC66A3, DIRAS2, TMEM250, NETO2, PCDH10, SPRY3
